Relations of Homo sapiens MEF2B in MSigDB transcription factor motif sets, through Pathway Commons

MEF2B has its expression controlled by ELK1; NRF1; VSX1.